angular gyrus, left, superior bank of gyrus
Homo sapiens, Harmonizome dataset Allen Brain Atlas Adult Human Brain Tissue Gene Expression Profiles

Set type: tissue
Association: gene-tissue associations by differential expression of gene across tissues
Measurement: gene expression by microarray

High expression (52):
KRR1, MCF2L2, TEX29, SEC16B, WDR4, METTL21C, STEAP2, SLC35E2B, ZBTB4, XKR9, RMDN2, ZSCAN5B, UNC5CL, DUXAP10, PLXDC1, FBXO33, NF2, PCDHB17P, RTKN2, GOLGA2P3Y, MARF1, MFGE8, PRB2, LMTK2, LOC100133150,
RAI1, FES, PRB1, GCC2, COX7A1, NEDD9, GREB1, FAM217B, IQCE, PTH2R, TDRD1, GPR21, FAM24A, EIF4E1B, SOST, LOC100294362, ING1, FRMD4A, TRAF7, KRTDAP, TRMT2B, ACRV1, ZNF365, CCDC137, RAP2A,
MYBBP1A, PNLDC1

Low expression (111):
- OGN (osteoglycin)
- CD44 (CD44 molecule (IN blood group))
- DDO (D-aspartate oxidase)
- GRTP1 (growth hormone regulated TBC protein 1)
- SNRPD3 (small nuclear ribonucleoprotein D3 polypeptide)
- SAMD9L (sterile alpha motif domain containing 9 like)
- CASP9 (caspase 9)
- TGIF1 (TGFB induced factor homeobox 1)
- CMC4 (C-X9-C motif containing 4)
- PRMT6 (protein arginine methyltransferase 6)
- SMIM30 (small integral membrane protein 30)
- ECHDC3 (enoyl-CoA hydratase domain containing 3)
- ZDHHC12 (zDHHC palmitoyltransferase 12)
- ATP8B4 (ATPase phospholipid transporting 8B4 (putative))
- NXT1 (nuclear transport factor 2 like export factor 1)
- SFRP5 (secreted frizzled related protein 5)
- FIBCD1 (fibrinogen C domain containing 1)
- NKD1 (NKD inhibitor of Wnt signaling pathway 1)
- TCF7L1 (transcription factor 7 like 1)
- KLHL30 (kelch like family member 30)
- NXPH4 (neurexophilin 4)
- CEL (carboxyl ester lipase)
- HCK (HCK proto-oncogene, Src family tyrosine kinase)
- MXRA8 (matrix remodeling associated 8)
- FMO5 (flavin containing dimethylaniline monoxygenase 5)
- LLGL1 (LLGL scribble cell polarity complex component 1)
- NCSTN (nicastrin)
- FBXW8 (F-box and WD repeat domain containing 8)
- ERBB2 (erb-b2 receptor tyrosine kinase 2)
- CHST14 (carbohydrate sulfotransferase 14)
- PRND (prion like protein doppel)
- ZNF93 (zinc finger protein 93)
- ZNF229 (zinc finger protein 229)
- SOX30 (SRY-box transcription factor 30)
- CD99 (CD99 molecule (Xg blood group))
- GABRQ (gamma-aminobutyric acid type A receptor subunit theta)
- CPNE2 (copine 2)
- RIT1 (Ras like without CAAX 1)
- RBMY1A3P (RNA binding motif protein Y-linked family 1 member A3, pseudogene)
- NFATC1 (nuclear factor of activated T cells 1)
- PPP2R3B (protein phosphatase 2 regulatory subunit B''beta)
- NKAIN4 (sodium/potassium transporting ATPase interacting 4)
- TMEM52 (transmembrane protein 52)
- NFIA (nuclear factor I A)
- APLNR (apelin receptor)
- TTR (transthyretin)
- AXL (AXL receptor tyrosine kinase)
- LOC100287590
- ZFAND6 (zinc finger AN1-type containing 6)
- STEAP3 (STEAP3 metalloreductase)
- SLC7A3 (solute carrier family 7 member 3)
- FBP1 (fructose-bisphosphatase 1)
- LOC388849
- KRT34 (keratin 34)
- LPXN (leupaxin)
- ARHGEF5 (Rho guanine nucleotide exchange factor 5)
- PRRG2 (proline rich and Gla domain 2)
- LILRB5 (leukocyte immunoglobulin like receptor B5)
- POFUT2 (protein O-fucosyltransferase 2)
- SLC8B1 (solute carrier family 8 member B1)
- UCMA (upper zone of growth plate and cartilage matrix associated)
- TJP2 (tight junction protein 2)
- ARHGEF1 (Rho guanine nucleotide exchange factor 1)
- ALKBH7 (alkB homolog 7, RNA demethylase)
- RBM42 (RNA binding motif protein 42)
- SCAMP2 (secretory carrier membrane protein 2)
- CLDN23 (claudin 23)
- VWA5B1 (von Willebrand factor A domain containing 5B1)
- PTTG1IP (PTTG1 interacting protein)
- PLA1A (phospholipase A1 member A)
- ALDH16A1 (aldehyde dehydrogenase 16 family member A1)
- TIMP1 (TIMP metallopeptidase inhibitor 1)
- ZNF572 (zinc finger protein 572)
- LOC390705 (protein phosphatase 2 regulatory subunit B''beta pseudogene)
- APRT (adenine phosphoribosyltransferase)
- MARCHF3 (membrane associated ring-CH-type finger 3)
- ASIP (agouti signaling protein)
- DAND5 (DAN domain BMP antagonist family member 5)
- MAN2B1 (mannosidase alpha class 2B member 1)
- ZMAT1 (zinc finger matrin-type 1)
- ZNF45 (zinc finger protein 45)
- DBI (diazepam binding inhibitor, acyl-CoA binding protein)
- EHD1 (EH domain containing 1)
- MYOZ1 (myozenin 1)
- PLA2G12A (phospholipase A2 group XIIA)
- SPIC (Spi-C transcription factor)
- VANGL2 (VANGL planar cell polarity protein 2)
- ELOVL5 (ELOVL fatty acid elongase 5)
- AQP1 (aquaporin 1 (Colton blood group))
- TST (thiosulfate sulfurtransferase)
- TGFBI (transforming growth factor beta induced)
- APOM (apolipoprotein M)
- FOXN4 (forkhead box N4)
- IL38 (interleukin 38)
- PSKH2 (protein serine kinase H2)
- OAZ3 (ornithine decarboxylase antizyme 3)
- DEUP1 (deuterosome assembly protein 1)
- SLC19A1 (solute carrier family 19 member 1)
- CTU1 (cytosolic thiouridylase subunit 1)
- PGM5 (phosphoglucomutase 5)
- LMNA (lamin A/C)
- CGAS (cyclic GMP-AMP synthase)
- FARP2 (FERM, ARH/RhoGEF and pleckstrin domain protein 2)
- PRRX1 (paired related homeobox 1)
- CBX8 (chromobox 8)
- ABCC11 (ATP binding cassette subfamily C member 11)
- MYL2 (myosin light chain 2)
- SMO (smoothened, frizzled class receptor)
- H2AC16 (H2A clustered histone 16)
- EP400P1 (EP400 pseudogene 1)
- GPD1 (glycerol-3-phosphate dehydrogenase 1)
